endopeptidase inhibitor activity (GO:0004866)
Mus musculus, miEAA, GO Annotations indirect mature

microRNAs (21):
- mmu-miR-149-5p
- mmu-miR-21a-5p
- mmu-miR-223-3p
- mmu-miR-24-3p
- mmu-miR-3057-3p
- mmu-miR-3082-5p
- mmu-miR-3105-5p
- mmu-miR-329-5p
- mmu-miR-340-5p
- mmu-miR-3572-3p
- mmu-miR-466f-3p
- mmu-miR-466q
- mmu-miR-467f
- mmu-miR-497a-5p
- mmu-miR-669c-3p
- mmu-miR-684
- mmu-miR-7013-3p
- mmu-miR-7214-5p
- mmu-miR-7234-5p
- mmu-miR-743a-3p
- mmu-miR-743b-3p
